positive regulation of iron export across plasma membrane
Mus musculus, Gene Ontology annotations

Any process that activates or increases the frequency, rate or extent of export of iron ions from inside of a cell, across the plasma membrane and into the extracellular region.

Identifier: GO:1904040
Parent terms: is a positive regulation of iron ion transmembrane transport; is a regulation of iron export across plasma membrane
Regulates: positively regulates iron ion export across plasma membrane
Aspect: biological process
Evidence codes: IDA direct assay

Genes annotated directly (1):
- Heph (hephaestin): involved in, IDA PMID:30647129
